ampactivated
Homo sapiens, Harmonizome dataset GeneRIF Biological Term Annotations

Set type: biological term
Association: gene-biological term associations from literature-supported statements describing functions of genes
Measurement: association by literature curation

Genes (80):
ACACB, ACE, ADIPOQ, AKT1, APLN, APLNR, APP, APPL1, ATM, CAMKK1, CAMKK2, CCAR2, CCL3, CCN1, CFLAR, CFTR, CNTFR, CRBN, CYP19A1, EIF2AK4, ELAVL1, EPM2A, FOXO3, FOXO4, GHRL,
GIP, HDAC5, HIF1A, HMOX1, ICAM1, ID2, IL18, IRS1, ITLN1, KCNN4, KPNA2, LEP, LPL, MAP3K7, MAPK14, MMP2, MTOR, NHLRC1, NOS3, NT5C1A, NUAK2, PIK3CG, PLK1, PPARG, PPARGC1A,
PPM1E, PRKAA1, PRKAA2, PRKAB1, PRKAB2, PRKACA, PRKAG1, PRKAG2, PRKAG3, PRKCZ, PSMD11, PTEN, RICTOR, SESN2, SIRT1, SIRT3, SLC12A2, SLC15A1, SLC2A3, SLC2A4, STAT3, STK11, STK39, SUMO2, TAB1,
TGFB1, TNF, TNFSF10, UCP3, VASP
